Module: cell adhesion (M51)
Species: Homo sapiens
Database: Blood transcription modules (Li and others, 2014)

Genes (38):
- ITGB5 (integrin subunit beta 5)
- ITGB3 (integrin subunit beta 3)
- ESAM (endothelial cell adhesion molecule)
- SRPX (sushi repeat containing protein X-linked)
- CXCL8 (C-X-C motif chemokine ligand 8)
- CXCL12 (C-X-C motif chemokine ligand 12)
- FN1 (fibronectin 1)
- CDH11 (cadherin 11)
- THBS1 (thrombospondin 1)
- TPM1 (tropomyosin 1)
- CCDC80 (coiled-coil domain containing 80)
- COL1A1 (collagen type I alpha 1 chain)
- SELP (selectin P)
- ENG (endoglin)
- LAMB1 (laminin subunit beta 1)
- VCAM1 (vascular cell adhesion molecule 1)
- ALOX12 (arachidonate 12-lipoxygenase, 12S type)
- COL5A1 (collagen type V alpha 1 chain)
- COL6A1 (collagen type VI alpha 1 chain)
- MGP (matrix Gla protein)
- LAMA4 (laminin subunit alpha 4)
- COL3A1 (collagen type III alpha 1 chain)
- VWF (von Willebrand factor)
- ARHGAP6 (Rho GTPase activating protein 6)
- SNAI2 (snail family transcriptional repressor 2)
- NID2 (nidogen 2)
- POSTN (periostin)
- CHL1 (cell adhesion molecule L1 like)
- IL1B (interleukin 1 beta)
- MMRN1 (multimerin 1)
- JAM3 (junctional adhesion molecule 3)
- PARVB (parvin beta)
- SLAMF7 (SLAM family member 7)
- GP9 (glycoprotein IX platelet)
- THBS2 (thrombospondin 2)
- GP1BA (glycoprotein Ib platelet subunit alpha)
- ITGA2B (integrin subunit alpha 2b)
- TNC (tenascin C)
